microRNA set: regulation of protein kinase C signaling (GO:0090036)
Species: Mus musculus
Database: miEAA, GO Annotations indirect mature

microRNAs (5):
mmu-miR-7b-5p, mmu-miR-136-5p, mmu-miR-149-5p, mmu-miR-17-5p, mmu-miR-24-3p
